Phenotype: enlarged endometrial glands
Species: Mus musculus
Database: Mouse Genome Informatics, Mammalian Phenotype annotations of single-gene genotypes
Description: increase in the average size of the simple or branched tubular glands located in the mucous membrane of the uterus
Identifier: MP:0009251
Synonyms: enlarged glandulae uterinae; enlarged uterine glands; increased endometrial gland size
Parent terms: is a abnormal endometrial gland morphology

Genes whose perturbation gives this phenotype (5):
- Cav1 (caveolin 1, caveolae protein): Cav1<tm1.1Aia>/Cav1<tm1.1Aia> PMID:21467199
- Cdh5 (cadherin 5): Cdh5<tm1.1Ics>/Cdh5<tm1.1Ics> PMID:24858856
- Pgr (progesterone receptor): Pgr<tm1Bwo>/Pgr<tm1Bwo> PMID:7557380
- Fshr (follicle stimulating hormone receptor): Fshr<tm1Saco>/Fshr<+> PMID:12193578
- Esr1 (estrogen receptor 1 (alpha)): Esr1<tm1.1Lja>/Esr1<+> PMID:12351685
